GO term: retrograde neuronal dense core vesicle transport
Species: Mus musculus
Database: Gene Ontology annotations
Description: The directed movement of neuronal dense core vesicles along axonal microtubules towards the cell body.
Identifier: GO:1990049
Synonyms: retrograde dense core granule trafficking; retrograde dense core granule transport
Parent terms: is a retrograde axonal transport; is a vesicle transport along microtubule; is a dense core granule cytoskeletal transport
Aspect: biological process
Evidence codes: IBA biological aspect of ancestor; ISO sequence orthology

Genes annotated directly (5):
- Kif1b (kinesin family member 1B): involved in, IBA; ISO
- Kif5a (kinesin family member 5A): involved in, ISO
- Kif5b (kinesin family member 5B): involved in, ISO
- Kif1c (kinesin family member 1C): involved in, IBA; ISO
- Kif1a (kinesin family member 1A): involved in, IBA; ISO
